Phenotype: hyperekplexia
Species: Mus musculus
Database: Mouse Genome Informatics, Mammalian Phenotype annotations of single-gene genotypes
Description: disorder characterized by pathologic startle responses, protective reactions to unanticipated, potentially threatening, stimuli of any type, particularly auditory
Identifier: MP:0005604
Parent terms: is a abnormal startle reflex

Genes whose perturbation gives this phenotype (5):
- Slc6a5 (solute carrier family 6 (neurotransmitter transporter, glycine), member 5): Slc6a5<tm1Betz>/Slc6a5<tm1Betz> PMID:14622583
- Glra1 (glycine receptor, alpha 1 subunit): Glra1<spd>/Glra1<spd> PMID:8733750
- Glrb (glycine receptor, beta subunit): Glrb<spa>/Glrb<spa> PMID:8733750; Glrb<spa>/Glrb<spa> PMID:10651857
- Ndufs4 (NADH:ubiquinone oxidoreductase core subunit S4): Ndufs4<tm1.1Rpa>/Ndufs4<tm1.1Rpa> PMID:20534480
- Esrrg (estrogen-related receptor gamma): Esrrg<tm1Dgen>/Esrrg<+>
